positive regulation of growth hormone secretion
Canis lupus familiaris, Gene Ontology annotations

Any process that increases the frequency, rate or extent of the regulated release of growth hormone from a cell.

Identifier: GO:0060124
Parent terms: is a regulation of growth hormone secretion; is a positive regulation of peptide hormone secretion
Regulates: positively regulates growth hormone secretion
Aspect: biological process
Evidence codes: IBA biological aspect of ancestor; IEA electronic annotation

Genes annotated directly (1):
- GHRL (ghrelin and obestatin prepropeptide): involved in, IBA; IEA
